ZNF821 (zinc finger protein 821)
Homo sapiens, ChEA3 tissue library, fibroblast

Content: genes co-expressed with the factor in samples of this tissue

Co-expressed genes (300):
COPE HYAL2 IFT27 ATP6AP1 GUK1 BBLN ZDHHC16 ZNHIT2 PLD3 FCGRT MTCH1 CLTA MAGEF1 EGLN2 MPG BAK1 WBP1 DGCR6L PRR25 TBCB CYC1 BSG UBB MAF1 LRRC17
UBTD1 MAP1LC3A SMARCB1 HOXB6 KLHDC3 SLC66A1 FASTK ARF5 YIF1A PLK2 TMEM205 WDR18 SIRT6 SPR PPP2CA BABAM1 SDHAF1 SARAF ABHD16A SPATC1L SPSB3 CERS1 TMEM35A CCDC106 PRDX5
SPATA2L ATP5F1B LYPLA2 CDO1 ABHD8 DNAL4 F2R STX10 FLYWCH2 DEDD2 ISOC2 ADIPOR1 SPNS1 ATP6V0E2 NMD3P2 RHBDD2 TMUB1 KCNH2 RTKN OR9N1P RP11-96F8.1 TWF2 PPP4C KAT5 CARD16
PPP2R1A ART2P SRRM1P2 APBB1 RTL8C MRPL9 PIN1 MYDGF LYPD1 GPR37 RAB3A B4GAT1 LMAN2 RNF5 SLC4A9 POMT1 MAGED4B DDOST GPR162 MLF2 FHL3 SHISA4 SCN2A RNF25 TNFAIP1
DTX4 HOXB2 CTSA YIPF3 PRR7 CPE TMEM183A DNAJC4 ANTKMT FADD KEAP1 SHISA5 ARL2 AKAP8L GET3 UBE2D1 RASSF2 LAPTM4A MIF TNFRSF19 MAPK10 SLC39A3 HNRNPH2 OGFOD2 FAM32A
CTD-2623H2.7 HSPB8 ATP6V0B SCAND1 RP11-671M22.4 YDJC TM7SF3 GPAA1 FBXL15 TMEM147 NCBP2AS2 CCDC28B DYRK1B NAXD POLR2G B4GALT7 DKK3 PCDHB10 ARF1 KATNB1 TBC1D10A TOMM40L CDC34 ZNF581 IP6K2
NAPA ZNF608 BSDC1 TLE1 SSNA1 CORO1A MARCKSL1 FPGS NME4 PSMC4 STRADB CDIPT TFG TSPAN3 MAL JOSD2 GFUS MCAT MACROH2A2 ZCCHC18 ASNSP3 ACO2 SIRT2 TEKT5 NAPRT
ATP6V0D1 FBXW9 AKR7A2 GPS1 MRPS26 JTB FAM201B GSTP1 SEC16B OAZ2 BTRC TSEN34 SLC22A17 RAB11AP1 ZDHHC1 SESN1 FAM174A ATOH7 ERI3 CTD-2008P7.5 G6PC3 OVCA2 EXOSC4 TRPC4AP NFKBIL1
RP11-101B14.1 MIIP NME3 RPL18 TPRA1 PRDX4 PLPPR5 RP11-74E24.2 FAM174C NDUFS8 CPNE1 CACFD1 PEF1 PTGES2 TRAF4 IDH3B FNDC4 ANKRD13C-DT RPS15 NCKIPSD ALKBH6 TCN2 ATG4D PWWP2B SLC35A4
TMEM160 TP53I13 MRPL28 ZNF76 CHADL RAB34 PSMD13 RP11-305F5.2 ATRAID STUB1 TTC38 DEFB109A PHB2 PFN1 USP39 DEAF1 RELL2 UMODL1 PICK1 CNN3 ECSIT SEPHS2 MCRIP1 PEPD MAEA
TSSC4 SMURF2P1 NUBP2 TP53I3 CYFIP2 NDUFB10 PSD MED16 NOSIP ELOF1 SHARPIN NDUFA13 IGSF8 AAMP ENDOG HSPBP1 FEZ1 AGPAT2 RNF166 GALNS VPS18 LDOC1 UNC119 MRPS34 GLB1
SLC25A39 SAMTOR ZFYVE27 NINJ1 IRF2BP1 SLC25A3 CCDC74A COX8A BAD TMEM141 MRPL41 PDIA3 CHLSN DDX49 PSKH1 SLC25A1 NT5C3B PACSIN1 CST3 DOLK PYCR1 DNAI1 PODXL2 KLHL38 ING4
